Gene set: Myxoid Chondrosarcoma
Species: Homo sapiens
Database: Harmonizome dataset DisGeNET Gene-Disease Associations
Link: https://www.disgenet.org/browser/0/1/0/C0334551
Set type: disease
Association: gene-disease associations curated from genetic association studies
Measurement: genetic association by data aggregation from genome-wide association and other genetic association studies

Genes (9):
CD6, CDK2, CDKN2A, CDKN2B, CHN1, EWSR1, LONP1, NR4A3, PIM1
